Organism: Saccharomyces cerevisiae S288C
Source: Alliance of Genome Resources disease annotations
Evidence codes: IEA electronic annotation

Associated genes (1):
- NNF1 (MIND complex subunit NNF1): implicated via orthology, IEA based on PMF1 (Hsa)

Further genes annotated to more specific terms (4):
ACT1 CYC8 HSH155 TEP1

Disease: bladder carcinoma
A urinary bladder cancer that has material basis in abnormally proliferating cells derives from epithelial cells.
Identifier: DOID:4007
Synonyms: carcinoma of bladder; carcinoma of urinary bladder; urinary bladder carcinoma
Parent terms: is a urinary bladder cancer; is a carcinoma
Child terms with annotated genes: bladder squamous cell carcinoma (1); bladder urothelial carcinoma (3)
